Disease: primary ovarian insufficiency 17
Species: Drosophila melanogaster
Database: Alliance of Genome Resources disease annotations
Description: A primary ovarian insufficiency that is characterized by early cessation of menses after initial menarche, with small ovaries and uterus and that has material basis in homozygous mutation in the XRCC2 gene on chromosome 7q36.
Identifier: DOID:0080874
Synonyms: POF17; premature ovarian failure 17
Parent terms: is a primary ovarian insufficiency
Evidence codes: IEA electronic annotation

Associated genes (1):
- Xrcc2 (X-ray repair cross complementing 2): implicated via orthology, IEA based on XRCC2 (Hsa)
